Phenotype: increased mature ncRNA level
Species: Schizosaccharomyces pombe
Database: PomBase single-locus phenotype annotations
Description: A cell phenotype observed in the vegetative growth phase of the life cycle in which the amount of mature non-coding RNA (ncRNA) measured in a cell is higher than normal. Total ncRNA or a specific ncRNA may be affected.
Identifier: FYPO:0006467
Synonyms: increased mature ncRNA level during vegetative growth; increased mature ncRNA transcript level; increased mature non-coding RNA level
Parent terms: is a altered mature ncRNA level during vegetative growth; is a increased ncRNA level during vegetative growth

Genes whose perturbation gives this phenotype (2):
- nup211 (nucleoporin nup211): nup211-1435* (partial_amino_acid_deletion, Not assayed or wild type, transcript expression level) PMID:41974504
- rsm1 (zinc finger C3HC-type containing RNA export factor Rsm1): rsm1delta (deletion, transcript expression level) PMID:41974504
